microRNA set: insulin-like growth factor receptor activity (GO:0005010)
Species: Rattus norvegicus
Database: miEAA, GO Annotations indirect mature

microRNAs (2):
- rno-miR-320-3p
- rno-miR-378a-3p
